ZNF773 (zinc finger protein 773)
Homo sapiens, ChEA3 tissue library, lymphatic

Content: genes co-expressed with the factor in samples of this tissue

Co-expressed genes (300):
GTF2IP7, MTERF1, METTL6, PIGL, ZNF845, HLA-L, LRIG2, RP11-10O17.1, AC025335.1, OSGEPL1, RP11-308D16.2, SPDYE5, RP11-484L7.1, AKAP13, ZNF701, VDAC1P8, ZNF765, EDRF1, TIMM23B, APOBEC3F, CHST12, ZNF778, DPY19L2P2, LRRC37B, TAC4,
ATG9B, STK4, ZNF19, DLEU1, SLX4, KRT8P46, PZP2P, ZNF417, SLC68A1, PDXDC2P, KDM8, RP11-849H4.2, ZNF485, LASP1NB, RP11-507M3.1, CCDC148, GANC, CTD-2568A17.1, CH17-472G23.4, MOCS3, KIAA2012, TIRAP, MCHR2, TPTE2P2, RP5-1063M23.3,
ORAI3, NKAPP1, TRIM17, SUGT1P3, CARINH, WHAMMP3, ZNF383, SHISAL2A, CHMP1B2P, ZNF490, PRKAB1, VMA12, FBXO24, PPIEL, TPTE2P5, METTL15, USP3, ATCAY, EIF2AK3, ZNF808, HEATR4, PEX1, LONP2, LCOR, DET1,
AGO2, RP11-119D9.4, MED6, AGAP5, ARK2N, RP11-295P9.13, RP11-495P10.10, KCTD21, TTBK2, PHLPP2, IYD, RRN3P2, YLPM1, DNAI4, TMEM231, RP11-646I6.3, CICP14, ENPP7P4, ZSCAN5A, TMF1, RP11-177B4.1, ZNF525, ZNF141, CCDC200, HLA-DQB2,
AMZ1, ALG14, IL9RP3, SDHAP1, RP11-504P24.3, RP11-480I12.9, POLR1HASP, CROCCP3, IFITM4P, RP11-345P4.6, RP11-226E21.4, MLYCD, ZNF785, RP11-384K6.6, RP11-465B22.3, IFT38, CHRNB2, TRMT44, DTNB, TMEM191C, HNRNPA1P49, ZNF543, NUTM2D, AC008132.13, GUSBP2,
TAB3, CLUHP3, CREB1, RP11-252A24.2, EEF1DP2, EEF1DP7, INO80D, RP11-274B21.13, CTD-2311M21.2, DCUN1D2, RP11-458D21.5, ADCY10P1, RP11-274B21.2, MRLN, LIMD1, ZNF286B, RP1-283E3.4, UBOX5, KIF27, ZC3H6, RPL23AP34, PLEKHM3, OAZ3, INTS6, FBXW10B,
SPOPL, RP11-58E21.1, SPDYE1, SIMC1, GTF2IP12, ERICH6, PFN1P8, AP000347.2, ARHGAP11B, NBPF12, PARGP1, CDK12, HMBOX1, RCAN3, STXBP4, ANKRD20A19P, DHX57, RXYLT1, RGP1, ZNF891, LINC01347, CCDC32, LMLN, IPO5P1, FAM168A,
COG8, PARG, ZNF549, FER1L5, CDC42EP3, INSL6, SCAND2P, FDPSP7, ZNF721, ZC3H10, ZNF550, AC093642.5, BPIFB9P, RBM12B, CCDC192, SLC25A1P5, SPTLC1P1, SLC13A4, LINC00680, IDI2, LRRC37A17P, RP11-84A14.6, CH17-472G23.2, ZNF470, CSNK1G1,
LHX4, CCDC180, OGFOD2, ZNF442, ZNF571, ZNF761, PELI3, NVL, DUSP28, SEPTIN7P6, LCORL, TMC3, ZNF345, GAPDHS, SLC44A3-AS1, FAM53C, RBBP4P2, THUMPD3, RP11-100G15.12, GPATCH2L, ZNF614, SPDYE2B, KRT17P5, ZNF605, ZNF23,
DIS3L2, MISFA, MKRN3, RBM48, BMS1P2, SLC25A51, ZNF154, TPTEP1, RP11-33B1.1, ZNF468, ZNF519, ZFP90, PKD2L2, SMIM10L2A, SLC71A3P, TSSK2, ZNF718, MTND1P10, KCNJ13, ZNF813, ARHGEF38, PDPK2P, XX-CR54.1, ALG10, EMG1,
LRRC74BNL, DNASE1, BMS1P4, RP11-96L14.7, RP11-668G10.2, RP11-231C14.6, DCP1A, MFSD11, BMS1P1, PLEKHD1, SERGEF, LINC00674, RP11-146B14.1, RP11-1023L17.1, VPS52, TANGO6, ALG11, SCAMP1, ZNF267, ST3GAL1P1, DNAAF4, GLB1L3, AF011889.5, UBE2Q2P1, RP3-454G6.2,
ANKRD20A5P, OR5BK1P, ULK4, CCDC18, RP11-23J9.7, PA2G4P4, RP11-686G8.1, SNUPN, PDPR, BET1L, MATN1, C3orf38, NOL10, CA5B, RRN3P3, RP11-894J14.5, AC156455.2, PRB3, CASP8AP2, TMEM260, RFX4, RP11-848P1.9, RP11-574E24.3, BEAN1, ZNF782
